# SB-409514

Organism: Homo sapiens
Source: Probes & Drugs

Targets (8):
- ACLY (ATP citrate lyase): inhibitor; biochemical pActivity 6.0
- ADORA1 (adenosine A1 receptor): cellular pActivity 5.66
- ADORA2A (adenosine A2a receptor): cellular pActivity 6.96
- BRDT (bromodomain testis associated): biochemical pActivity 4.72
- GSK3A (glycogen synthase kinase 3 alpha): biochemical pActivity 5.79
- GSK3B (glycogen synthase kinase 3 beta): biochemical pActivity 7.03
- PDGFRB (platelet derived growth factor receptor beta): inhibitor; biochemical pActivity 5.89
- SMC4 (structural maintenance of chromosomes 4): inhibitor; biochemical pActivity 5.75
